Organism: Homo sapiens
Source: Enrichr library Rare Diseases AutoRIF Gene Lists
Set type: genes associated with a disease
Resource: https://amp.pharm.mssm.edu/geneshot/

Genes (87):
- SEPTIN7 (septin 7)
- IL10 (interleukin 10)
- C6 (complement C6)
- DNM2 (dynamin 2)
- BPI (bactericidal permeability increasing protein)
- NMU (neuromedin U)
- CD7 (CD7 molecule)
- STS (steroid sulfatase)
- C2 (complement C2)
- AGA (aspartylglucosaminidase)
- DPT (dermatopontin)
- POLE (DNA polymerase epsilon, catalytic subunit)
- CRP (C-reactive protein)
- SEPTIN1 (septin 1)
- GARS1 (glycyl-tRNA synthetase 1)
- SEPTIN11 (septin 11)
- CHUK (component of inhibitor of nuclear factor kappa B kinase complex)
- BAD (BCL2 associated agonist of cell death)
- DNAH17 (dynein axonemal heavy chain 17)
- TK1 (thymidine kinase 1)
- GJB1 (gap junction protein beta 1)
- SEPTIN4 (septin 4)
- BCR (BCR activator of RhoGEF and GTPase)
- PMP22 (peripheral myelin protein 22)
- CTRL (chymotrypsin like)
- SOD1 (superoxide dismutase 1)
- C5 (complement C5)
- SEC14L1 (SEC14 like lipid binding 1)
- CD4 (CD4 molecule)
- FAP (fibroblast activation protein alpha)
- COIL (coilin)
- NODAL (nodal growth differentiation factor)
- PRKN (parkin RBR E3 ubiquitin protein ligase)
- ACR (acrosin)
- ATP7A (ATPase copper transporting alpha)
- SRSF2 (serine and arginine rich splicing factor 2)
- SPHK1 (sphingosine kinase 1)
- CTSC (cathepsin C)
- MSN (moesin)
- SCT (secretin)
- MTM1 (myotubularin 1)
- NAPB (NSF attachment protein beta)
- APOA1 (apolipoprotein A1)
- CHIA (chitinase acidic)
- MYB (MYB proto-oncogene, transcription factor)
- MARCO (macrophage receptor with collagenous structure)
- POMC (proopiomelanocortin)
- ERBB2 (erb-b2 receptor tyrosine kinase 2)
- INA (internexin neuronal intermediate filament protein alpha)
- CYGB (cytoglobin)
- STH (saitohin)
- SEPTIN9 (septin 9)
- KY (kyphoscoliosis peptidase)
- RHO (rhodopsin)
- ITCH (itchy E3 ubiquitin protein ligase)
- SEPTIN14 (septin 14)
- GALR2 (galanin receptor 2)
- ARC (activity regulated cytoskeleton associated protein)
- MTOR (mechanistic target of rapamycin kinase)
- CD151 (CD151 molecule (Raph blood group))
- MPI (mannose phosphate isomerase)
- SLA (Src like adaptor)
- SLC12A6 (solute carrier family 12 member 6)
- ADM (adrenomedullin)
- MAL (mal, T cell differentiation protein (MAL blood group))
- LIPE (lipase E, hormone sensitive type)
- OAT (ornithine aminotransferase)
- TNF (tumor necrosis factor)
- C3 (complement C3)
- CBS (cystathionine beta-synthase)
- C7 (complement C7)
- PIP (prolactin induced protein)
- MPZ (myelin protein zero)
- MSC (musculin)
- GAL (galanin and GMAP prepropeptide)
- RTKN (rhotekin)
- MARS1 (methionyl-tRNA synthetase 1)
- PTS (6-pyruvoyltetrahydropterin synthase)
- LSS (lanosterol synthase)
- FOXL2 (forkhead box L2)
- TIMP2 (TIMP metallopeptidase inhibitor 2)
- AANAT (aralkylamine N-acetyltransferase)
- NES (nestin)
- PNP (purine nucleoside phosphorylase)
- MFN2 (mitofusin 2)
- AFP (alpha fetoprotein)
- LARS1 (leucyl-tRNA synthetase 1)

Set: Hereditary neuralgic amyotrophy
